Organism: Xenopus laevis
Source: Alliance of Genome Resources disease annotations (part 1 of 2)
Evidence codes: IEA electronic annotation

Associated genes (400):
- abcc2.L: implicated via orthology, IEA based on ABCC2 (Hsa)
- abl1.L: marker via orthology, IEA based on ABL1 (Hsa)
- abl1.S: marker via orthology, IEA based on ABL1 (Hsa)
- acvr1b.L: implicated via orthology, IEA based on ACVR1B (Hsa)
- acvr1b.S: implicated via orthology, IEA based on ACVR1B (Hsa)
- ada.2.S: marker via orthology, IEA based on ADA (Hsa)
- ada.L: marker via orthology, IEA based on ADA (Hsa)
- ada.S: marker via orthology, IEA based on ADA (Hsa)
- adam28.2.L: implicated via orthology, IEA based on ADAM28 (Hsa)
- adam28.2.S: implicated via orthology, IEA based on ADAM28 (Hsa)
- akt1.L: marker via orthology, IEA based on AKT1 (Hsa)
- akt1.S: marker via orthology, IEA based on AKT1 (Hsa)
- alb.L: marker via orthology, IEA based on ALB (Hsa)
- alb.S: marker via orthology, IEA based on ALB (Hsa)
- amd1.L: implicated via orthology, IEA based on AMD1 (Hsa)
- amd1.S: implicated via orthology, IEA based on AMD1 (Hsa)
- apaf1.L: marker via orthology, IEA based on APAF1 (Hsa)
- arid1a.L: marker via orthology, IEA based on ARID1A (Hsa) | implicated via orthology, IEA based on ARID1A (Hsa)
- arid1a.S: implicated via orthology, IEA based on ARID1A (Hsa) | marker via orthology, IEA based on ARID1A (Hsa)
- arid1b.L: implicated via orthology, IEA based on ARID1B (Hsa)
- arid1b.S: implicated via orthology, IEA based on ARID1B (Hsa)
- arpc5.L: marker via orthology, IEA based on ARPC5 (Hsa)
- arpc5.S: marker via orthology, IEA based on ARPC5 (Hsa)
- atm.L: marker via orthology, IEA based on ATM (Hsa) | implicated via orthology, IEA based on ATM (Hsa)
- axin1.L: marker via orthology, IEA based on AXIN1 (Hsa)
- axin1.S (axin 1 S homeolog): marker via orthology, IEA based on AXIN1 (Hsa)
- bag6.L: implicated via orthology, IEA based on BAG6 (Hsa)
- bag6.S: implicated via orthology, IEA based on BAG6 (Hsa)
- bambi.L: marker via orthology, IEA based on BAMBI (Hsa)
- bambi.S: marker via orthology, IEA based on BAMBI (Hsa)
- bax.L (BCL2-associated X protein L homeolog): marker via orthology, IEA based on BAX (Hsa)
- bax.S: marker via orthology, IEA based on BAX (Hsa)
- bcl11a.L: marker via orthology, IEA based on BCL11A (Hsa)
- bcl11a.S: marker via orthology, IEA based on BCL11A (Hsa)
- bcorl1.L: marker via orthology, IEA based on BCORL1 (Hsa)
- bcorl1.S: marker via orthology, IEA based on BCORL1 (Hsa)
- birc2.L: marker via orthology, IEA based on BIRC2 (Hsa)
- birc2.S: marker via orthology, IEA based on BIRC2 (Hsa)
- brca1.L: marker via orthology, IEA based on BRCA1 (Hsa) | implicated via orthology, IEA based on BRCA1 (Hsa)
- brd7.L: marker via orthology, IEA based on BRD7 (Hsa)
- ca12.L: implicated via orthology, IEA based on CA12 (Hsa)
- calr.L: marker via orthology, IEA based on CALR (Hsa)
- calr.S: marker via orthology, IEA based on CALR (Hsa)
- casp3.2.L: implicated via orthology, IEA based on CASP3 (Hsa)
- casp3.2.S: implicated via orthology, IEA based on CASP3 (Hsa)
- casp3.L: implicated via orthology, IEA based on CASP3 (Hsa)
- casp6.L: marker via orthology, IEA based on CASP6 (Hsa)
- casp7.L: implicated via orthology, IEA based on CASP7 (Hsa)
- casp7.S: implicated via orthology, IEA based on CASP7 (Hsa)
- casp9.S: marker via orthology, IEA based on CASP9 (Hsa)
- cbl.L: implicated via orthology, IEA based on CBL (Hsa)
- cbl.S: implicated via orthology, IEA based on CBL (Hsa)
- cblb.L: implicated via orthology, IEA based on CBLB (Hsa)
- cblb.S: implicated via orthology, IEA based on CBLB (Hsa)
- ccnd1.L: marker via orthology, IEA based on CCND1 (Hsa) | implicated via orthology, IEA based on CCND1 (Hsa)
- ccnd1.S: implicated via orthology, IEA based on CCND1 (Hsa) | marker via orthology, IEA based on CCND1 (Hsa)
- ccnd2.L: marker via orthology, IEA based on CCND2 (Hsa)
- ccnd2.S: marker via orthology, IEA based on CCND2 (Hsa)
- ccne1.L (cyclin E1 L homeolog): marker via orthology, IEA based on CCNE1 (Hsa)
- ccne1.S: marker via orthology, IEA based on CCNE1 (Hsa)
- cda.L: implicated via orthology, IEA based on CDA (Hsa)
- cda.S: implicated via orthology, IEA based on CDA (Hsa)
- cdh13.L: implicated via orthology, IEA based on CDH13 (Hsa)
- cdh13.S: implicated via orthology, IEA based on CDH13 (Hsa)
- cdk4.S: implicated via orthology, IEA based on CDK4 (Hsa) | marker via orthology, IEA based on CDK4 (Hsa)
- cdk6.L: marker via orthology, IEA based on CDK6 (Hsa)
- cdk6.S: marker via orthology, IEA based on CDK6 (Hsa)
- cdkn1a.L (cyclin-dependent kinase inhibitor 1A L homeolog): marker via orthology, IEA based on CDKN1A (Hsa)
- cdkn1a.S: marker via orthology, IEA based on CDKN1A (Hsa)
- cdkn2b.L (cyclin-dependent kinase inhibitor 2B L homeolog): implicated via orthology, IEA based on CDKN2B (Hsa)
- cdkn2b.S: implicated via orthology, IEA based on CDKN2B (Hsa)
- chrna5.L: implicated via orthology, IEA based on CHRNA5 (Hsa)
- chrna5.S: implicated via orthology, IEA based on CHRNA5 (Hsa)
- chrnb4.L: implicated via orthology, IEA based on CHRNB4 (Hsa)
- chrnb4.S (cholinergic receptor, nicotinic beta 4 S homeolog): implicated via orthology, IEA based on CHRNB4 (Hsa)
- clptm1l.S: implicated via orthology, IEA based on CLPTM1L (Hsa)
- cmpk1.L: implicated via orthology, IEA based on CMPK1 (Hsa)
- cmpk1.S: implicated via orthology, IEA based on CMPK1 (Hsa)
- ctdspl.L: marker via orthology, IEA based on CTDSPL (Hsa)
- ctdspl.S: marker via orthology, IEA based on CTDSPL (Hsa)
- cttn.L: marker via orthology, IEA based on CTTN (Hsa)
- cttn.S: marker via orthology, IEA based on CTTN (Hsa)
- cux1.L: marker via orthology, IEA based on CUX1 (Hsa)
- cux1.S: marker via orthology, IEA based on CUX1 (Hsa)
- cxcr4.L: marker via orthology, IEA based on CXCR4 (Hsa)
- cxcr4.S: marker via orthology, IEA based on CXCR4 (Hsa)
- cycs.L: implicated via orthology, IEA based on CYCS (Hsa) | marker via orthology, IEA based on CYCS (Hsa)
- cycs.S: marker via orthology, IEA based on CYCS (Hsa) | implicated via orthology, IEA based on CYCS (Hsa)
- cyp24a1.L (cytochrome P450 family 24 subfamily A member 1 L homeolog): implicated via orthology, IEA based on CYP24A1 (Hsa) | marker via orthology, IEA based on CYP24A1 (Hsa)
- cyp24a1.S: marker via orthology, IEA based on CYP24A1 (Hsa) | implicated via orthology, IEA based on CYP24A1 (Hsa)
- dab2ip.L: marker via orthology, IEA based on DAB2IP (Hsa)
- dab2ip.S: marker via orthology, IEA based on DAB2IP (Hsa)
- ddr1.L: implicated via orthology, IEA based on DDR1 (Hsa)
- ddr1.S: implicated via orthology, IEA based on DDR1 (Hsa)
- ddr2.L: marker via orthology, IEA based on DDR2 (Hsa)
- ddr2.S: marker via orthology, IEA based on DDR2 (Hsa)
- ddr2l.S: marker via orthology, IEA based on DDR2 (Hsa)
- diablo.L: marker via orthology, IEA based on DIABLO (Hsa)
- diablo.S: marker via orthology, IEA based on DIABLO (Hsa)
- dnmt1.L: implicated via orthology, IEA based on DNMT1 (Hsa)
- dnmt1.S: implicated via orthology, IEA based on DNMT1 (Hsa)
- e2f1.L: marker via orthology, IEA based on E2F1 (Hsa) | implicated via orthology, IEA based on E2F1 (Hsa)
- e2f1.S: marker via orthology, IEA based on E2F1 (Hsa) | implicated via orthology, IEA based on E2F1 (Hsa)
- e2f3.L (E2F transcription factor 3 L homeolog): implicated via orthology, IEA based on E2F3 (Hsa)
- e2f3.S (E2F transcription factor 3 S homeolog): implicated via orthology, IEA based on E2F3 (Hsa)
- eef2.2.S (eukaryotic translation elongation factor 2, gene 2 S homeolog): marker via orthology, IEA based on EEF2 (Hsa)
- eef2.L: marker via orthology, IEA based on EEF2 (Hsa)
- eef2.S: marker via orthology, IEA based on EEF2 (Hsa)
- egf.L: marker via orthology, IEA based on EGF (Hsa)
- egfr.L: marker via orthology, IEA based on EGFR (Hsa) | implicated via orthology, IEA based on EGFR (Hsa)
- egfr.S: implicated via orthology, IEA based on EGFR (Hsa) | marker via orthology, IEA based on EGFR (Hsa)
- egr1.L: marker via orthology, IEA based on EGR1 (Hsa)
- egr1.S: marker via orthology, IEA based on EGR1 (Hsa)
- ehf.L: implicated via orthology, IEA based on EHF (Hsa)
- ehf.S: implicated via orthology, IEA based on EHF (Hsa)
- epas1.L (endothelial PAS domain protein 1 L homeolog): implicated via orthology, IEA based on EPAS1 (Hsa)
- epas1.S: implicated via orthology, IEA based on EPAS1 (Hsa)
- ephx1.L: marker via orthology, IEA based on EPHX1 (Hsa)
- ephx1.S: marker via orthology, IEA based on EPHX1 (Hsa)
- erbb3.L: marker via orthology, IEA based on ERBB3 (Hsa) | implicated via orthology, IEA based on ERBB3 (Hsa)
- erbb3.S: marker via orthology, IEA based on ERBB3 (Hsa) | implicated via orthology, IEA based on ERBB3 (Hsa)
- ercc1.L: marker via orthology, IEA based on ERCC1 (Hsa)
- ercc2.L: implicated via orthology, IEA based on ERCC2 (Hsa)
- ercc3.L (excision repair cross-complementation group 3 L homeolog): implicated via orthology, IEA based on ERCC3 (Hsa)
- ercc5.L: implicated via orthology, IEA based on ERCC5 (Hsa)
- esr1.L: implicated via orthology, IEA based on ESR1 (Hsa)
- esr1.S: implicated via orthology, IEA based on ESR1 (Hsa)
- ezh2.L: marker via orthology, IEA based on EZH2 (Hsa)
- ezh2.S: marker via orthology, IEA based on EZH2 (Hsa)
- fap.L: marker via orthology, IEA based on FAP (Hsa)
- fat1.L (FAT atypical cadherin 1 L homeolog): implicated via orthology, IEA based on FAT1 (Hsa)
- fat1.S: implicated via orthology, IEA based on FAT1 (Hsa)
- fbxo11.L (F-box protein 11 L homeolog): implicated via orthology, IEA based on FBXO11 (Hsa)
- fbxo11.S: implicated via orthology, IEA based on FBXO11 (Hsa)
- fgf9.L: marker via orthology, IEA based on FGF9 (Hsa)
- fgf9.S: marker via orthology, IEA based on FGF9 (Hsa)
- fgfr1.L: implicated via orthology, IEA based on FGFR1 (Hsa)
- fgfr1.S: implicated via orthology, IEA based on FGFR1 (Hsa)
- fgfr4.L: implicated via orthology, IEA based on FGFR4 (Hsa) | marker via orthology, IEA based on FGFR4 (Hsa)
- fgfr4.S: implicated via orthology, IEA based on FGFR4 (Hsa) | marker via orthology, IEA based on FGFR4 (Hsa)
- fhit.L: marker via orthology, IEA based on FHIT (Hsa)
- fhit.S: marker via orthology, IEA based on FHIT (Hsa)
- fosl2.L: marker via orthology, IEA based on FOSL2 (Hsa)
- fosl2.S: marker via orthology, IEA based on FOSL2 (Hsa)
- foxa1.L (forkhead box A1 L homeolog): marker via orthology, IEA based on FOXA1 (Hsa)
- foxa1.S (forkhead box A1 S homeolog): marker via orthology, IEA based on FOXA1 (Hsa)
- foxa2.L: marker via orthology, IEA based on FOXA2 (Hsa)
- foxa2.S: marker via orthology, IEA based on FOXA2 (Hsa)
- foxl2.L: implicated via orthology, IEA based on FOXL2 (Hsa)
- foxl2.S: implicated via orthology, IEA based on FOXL2 (Hsa)
- foxp1.L (forkhead box P1 L homeolog): marker via orthology, IEA based on FOXP1 (Hsa)
- foxp1.S: marker via orthology, IEA based on FOXP1 (Hsa)
- frzb.L (frizzled related protein L homeolog): implicated via orthology, IEA based on FRZB (Hsa)
- frzb.S: implicated via orthology, IEA based on FRZB (Hsa)
- gc.S: implicated via orthology, IEA based on GC (Hsa)
- gnaq.L: marker via orthology, IEA based on GNAQ (Hsa)
- gnaq.S: marker via orthology, IEA based on GNAQ (Hsa)
- gpx1.L: marker via orthology, IEA based on GPX1 (Hsa) | implicated via orthology, IEA based on GPX1 (Hsa)
- gpx1.S: implicated via orthology, IEA based on GPX1 (Hsa) | marker via orthology, IEA based on GPX1 (Hsa)
- grp.L: marker via orthology, IEA based on GRP (Hsa)
- grp.S (gastrin releasing peptide S homeolog): marker via orthology, IEA based on GRP (Hsa)
- gstp1.L: implicated via orthology, IEA based on GSTP1 (Hsa)
- hdac3.S: implicated via orthology, IEA based on HDAC3 (Hsa)
- hif1a.L: implicated via orthology, IEA based on HIF1A (Hsa)
- hif1a.S: implicated via orthology, IEA based on HIF1A (Hsa)
- hnrnpa1.L: marker via orthology, IEA based on HNRNPA1 (Hsa)
- hnrnpa1.S: marker via orthology, IEA based on HNRNPA1 (Hsa)
- hnrnpa2b1.L: marker via orthology, IEA based on HNRNPA2B1 (Hsa)
- hnrnpa2b1.S: marker via orthology, IEA based on HNRNPA2B1 (Hsa)
- hs3st2.L: implicated via orthology, IEA based on HS3ST2 (Hsa)
- hs3st2.S: implicated via orthology, IEA based on HS3ST2 (Hsa)
- htra1.L: marker via orthology, IEA based on HTRA1 (Hsa)
- htra1.S: marker via orthology, IEA based on HTRA1 (Hsa)
- idh2.L: implicated via orthology, IEA based on IDH2 (Hsa)
- idh2.S: implicated via orthology, IEA based on IDH2 (Hsa)
- ikzf2.L: marker via orthology, IEA based on IKZF2 (Hsa)
- ikzf2.S: marker via orthology, IEA based on IKZF2 (Hsa)
- ikzf3.L (IKAROS family zinc finger 3 L homeolog): marker via orthology, IEA based on IKZF3 (Hsa)
- ikzf3.S: marker via orthology, IEA based on IKZF3 (Hsa)
- il18.L: marker via orthology, IEA based on IL18 (Hsa)
- il18.S: marker via orthology, IEA based on IL18 (Hsa)
- il1b.L: implicated via orthology, IEA based on IL1B (Hsa)
- il1b.S: implicated via orthology, IEA based on IL1B (Hsa)
- iqsec1.L: marker via orthology, IEA based on IQSEC1 (Hsa)
- iqsec1.S: marker via orthology, IEA based on IQSEC1 (Hsa)
- ireb2.L: marker via orthology, IEA based on IREB2 (Hsa)
- irf1.L: implicated via orthology, IEA based on IRF1 (Hsa)
- irf1.S: implicated via orthology, IEA based on IRF1 (Hsa)
- irs4.L: marker via orthology, IEA based on IRS4 (Hsa)
- irs4.S: marker via orthology, IEA based on IRS4 (Hsa)
- itga9.L: marker via orthology, IEA based on ITGA9 (Hsa)
- itgb1.L (integrin subunit beta 1 L homeolog): marker via orthology, IEA based on ITGB1 (Hsa)
- itgb1.S: marker via orthology, IEA based on ITGB1 (Hsa)
- itgb3.L: marker via orthology, IEA based on ITGB3 (Hsa)
- jak1.L (Janus kinase 1 (a protein tyrosine kinase) L homeolog): implicated via orthology, IEA based on JAK1 (Hsa)
- jak1.S: implicated via orthology, IEA based on JAK1 (Hsa)
- jak2.L: implicated via orthology, IEA based on JAK2 (Hsa)
- jak2.S: implicated via orthology, IEA based on JAK2 (Hsa)
- jmjd6.L: implicated via orthology, IEA based on JMJD6 (Hsa)
- jmjd6.S: implicated via orthology, IEA based on JMJD6 (Hsa)
- junb.L: marker via orthology, IEA based on JUNB (Hsa)
- junb.S: marker via orthology, IEA based on JUNB (Hsa)
- kat2a.L (K(lysine) acetyltransferase 2A L homeolog): marker via orthology, IEA based on KAT2A (Hsa)
- kat2a.S: marker via orthology, IEA based on KAT2A (Hsa)
- kdm2a.L: implicated via orthology, IEA based on KDM2A (Hsa) | marker via orthology, IEA based on KDM2A (Hsa)
- kdm2a.S: implicated via orthology, IEA based on KDM2A (Hsa) | marker via orthology, IEA based on KDM2A (Hsa)
- kdm3b.L: marker via orthology, IEA based on KDM3B (Hsa)
- kdm3b.S: marker via orthology, IEA based on KDM3B (Hsa)
- kdm5a.L: marker via orthology, IEA based on KDM5A (Hsa)
- kdm5a.S: marker via orthology, IEA based on KDM5A (Hsa)
- kdm6a.L: implicated via orthology, IEA based on KDM6A (Hsa)
- kdm6a.S (lysine demethylase 6A S homeolog): implicated via orthology, IEA based on KDM6A (Hsa)
- kdr.L: implicated via orthology, IEA based on KDR (Hsa) | marker via orthology, IEA based on KDR (Hsa)
- kdr.S: marker via orthology, IEA based on KDR (Hsa) | implicated via orthology, IEA based on KDR (Hsa)
- kmt2c.L: implicated via orthology, IEA based on KMT2C (Hsa)
- kmt2c.S: implicated via orthology, IEA based on KMT2C (Hsa)
- kmt2d.L: implicated via orthology, IEA based on KMT2D (Hsa)
- kmt2d.S: implicated via orthology, IEA based on KMT2D (Hsa)
- l1cam.S: marker via orthology, IEA based on L1CAM (Hsa)
- lamb3.S: marker via orthology, IEA based on LAMB3 (Hsa)
- lamc2.L: marker via orthology, IEA based on LAMC2 (Hsa)
- lep.L: marker via orthology, IEA based on LEP (Hsa)
- lep.S (leptin S homeolog): marker via orthology, IEA based on LEP (Hsa)
- lrp1b.L: implicated via orthology, IEA based on LRP1B (Hsa)
- lrp1b.S: implicated via orthology, IEA based on LRP1B (Hsa)
- lta.L: marker via orthology, IEA based on LTA (Hsa)
- lta.S: marker via orthology, IEA based on LTA (Hsa)
- manf.L: implicated via orthology, IEA based on MANF (Hsa)
- manf.S: implicated via orthology, IEA based on MANF (Hsa)
- map2k4.L: implicated via orthology, IEA based on MAP2K4 (Hsa)
- map2k4.S: implicated via orthology, IEA based on MAP2K4 (Hsa)
- map2k7.L: implicated via orthology, IEA based on MAP2K7 (Hsa)
- map2k7.S: implicated via orthology, IEA based on MAP2K7 (Hsa)
- map3k1.L: implicated via orthology, IEA based on MAP3K1 (Hsa)
- map3k1.S: implicated via orthology, IEA based on MAP3K1 (Hsa)
- map3k8.L: marker via orthology, IEA based on MAP3K8 (Hsa)
- map3k8.S: marker via orthology, IEA based on MAP3K8 (Hsa)
- mcl1.L: marker via orthology, IEA based on MCL1 (Hsa) | implicated via orthology, IEA based on MCL1 (Hsa)
- mcl1.S: implicated via orthology, IEA based on MCL1 (Hsa) | marker via orthology, IEA based on MCL1 (Hsa)
- met.L: marker via orthology, IEA based on MET (Hsa)
- met.S: marker via orthology, IEA based on MET (Hsa)
- mier3.L: marker via orthology, IEA based on MIER3 (Hsa)
- mier3.S: marker via orthology, IEA based on MIER3 (Hsa)
- mif.L: marker via orthology, IEA based on MIF (Hsa)
- mki67.L: marker via orthology, IEA based on MKI67 (Hsa)
- mki67.S (marker of proliferation Ki-67 S homeolog): marker via orthology, IEA based on MKI67 (Hsa)
- mlh1.S: marker via orthology, IEA based on MLH1 (Hsa)
- mmp2.S: marker via orthology, IEA based on MMP2 (Hsa)
- mmp7.L: marker via orthology, IEA based on MMP7 (Hsa)
- mmp7.S: marker via orthology, IEA based on MMP7 (Hsa)

Disease: lung non-small cell carcinoma
A lung carcinoma that is characterized as any type of epithelial lung cancer other than small cell lung carcinoma.
Identifier: DOID:3908
Synonyms: non-small cell lung cancer; nonsmall cell lung cancer; non-small-cell lung carcinomas; NSCLC
Parent terms: is a bronchus carcinoma; is a lung carcinoma
Child terms with annotated genes: lung non-squamous non-small cell carcinoma (1); lung squamous cell carcinoma (85); lung adenocarcinoma (221); lung large cell carcinoma (5)
